Organism: Homo sapiens
Source: Enrichr library lncHUB lncRNA Co-Expression
Set type: genes whose expression correlates most with the named gene across public RNA-seq samples
Resource: https://amp.pharm.mssm.edu/lnchub/

Genes (100):
- ADAMTS9 (ADAM metallopeptidase with thrombospondin type 1 motif 9)
- AGO3 (argonaute RISC catalytic component 3)
- AKAP13 (A-kinase anchoring protein 13)
- ALMS1 (ALMS1 centrosome and basal body associated protein)
- ANKRD61 (ankyrin repeat domain 61)
- ARID1B (AT-rich interaction domain 1B)
- ARID2 (AT-rich interaction domain 2)
- ARMCX3 (armadillo repeat containing X-linked 3)
- BAZ2A (bromodomain adjacent to zinc finger domain 2A)
- BAZ2B (bromodomain adjacent to zinc finger domain 2B)
- BDP1 (BDP1 general transcription factor IIIB subunit)
- BIRC6 (baculoviral IAP repeat containing 6)
- BPTF (bromodomain PHD finger transcription factor)
- CC2D2B (coiled-coil and C2 domain containing 2B)
- CCNT1 (cyclin T1)
- CPSF6 (cleavage and polyadenylation specific factor 6)
- CRYGN (crystallin gamma N)
- DAPK2 (death associated protein kinase 2)
- EBLN2 (endogenous Bornavirus like nucleoprotein 2)
- EFCAB13 (EF-hand calcium binding domain 13)
- ELOA3P (elongin A3, pseudogene)
- FBXO7 (F-box protein 7)
- GCNT7 (glucosaminyl (N-acetyl) transferase family member 7)
- GDF11 (growth differentiation factor 11)
- GLIPR1L1 (GLIPR1 like 1)
- H2BC14 (H2B clustered histone 14)
- HELB (DNA helicase B)
- HELZ (helicase with zinc finger)
- HMCN1 (hemicentin 1)
- HMGA2 (high mobility group AT-hook 2)
- HOOK3 (hook microtubule tethering protein 3)
- INO80D (INO80 complex subunit D)
- ITGA9 (integrin subunit alpha 9)
- LCN12 (lipocalin 12)
- LHX4 (LIM homeobox 4)
- MAP3K1 (mitogen-activated protein kinase kinase kinase 1)
- MBD5 (methyl-CpG binding domain protein 5)
- MED13 (mediator complex subunit 13)
- MEGF10 (multiple EGF like domains 10)
- MGA (MAX dimerization protein MGA)
- MTX3 (metaxin 3)
- N4BP2L2 (NEDD4 binding protein 2 like 2)
- NAB2 (NGFI-A binding protein 2)
- NFAT5 (nuclear factor of activated T cells 5)
- NKTR (natural killer cell triggering receptor)
- NOD1 (nucleotide binding oligomerization domain containing 1)
- NUDT3 (nudix hydrolase 3)
- OCLM
- OR1E1 (olfactory receptor family 1 subfamily E member 1)
- OR6C6 (olfactory receptor family 6 subfamily C member 6)
- OR8B4 (olfactory receptor family 8 subfamily B member 4)
- OR8B8 (olfactory receptor family 8 subfamily B member 8)
- PDE5A (phosphodiesterase 5A)
- PLAG1 (PLAG1 zinc finger)
- PPHLN1 (periphilin 1)
- PROX2 (prospero homeobox 2)
- RAD54L2 (RAD54 like 2)
- RASA1 (RAS p21 protein activator 1)
- RBMS2 (RNA binding motif single stranded interacting protein 2)
- RBMS3 (RNA binding motif single stranded interacting protein 3)
- REV3L (REV3 like, DNA directed polymerase zeta catalytic subunit)
- RXRG (retinoid X receptor gamma)
- SHPRH (SNF2 histone linker PHD RING helicase)
- SLC17A6 (solute carrier family 17 member 6)
- SLC39A10 (solute carrier family 39 member 10)
- SLC5A3 (solute carrier family 5 member 3)
- SMG1 (SMG1 nonsense mediated mRNA decay associated PI3K related kinase)
- SNX1 (sorting nexin 1)
- SPDYE5 (speedy/RINGO cell cycle regulator family member E5)
- SPRED1 (sprouty related EVH1 domain containing 1)
- ST3GAL5 (ST3 beta-galactoside alpha-2,3-sialyltransferase 5)
- TAS2R13 (taste 2 receptor member 13)
- TAS2R19 (taste 2 receptor member 19)
- TAS2R20 (taste 2 receptor member 20)
- TAS2R30 (taste 2 receptor member 30)
- TAS2R31 (taste 2 receptor member 31)
- TAS2R43 (taste 2 receptor member 43)
- TAS2R46 (taste 2 receptor member 46)
- TAS2R50 (taste 2 receptor member 50)
- TEX47 (testis expressed 47)
- TNRC6B (trinucleotide repeat containing adaptor 6B)
- TUT4 (terminal uridylyl transferase 4)
- TYW5 (tRNA-yW synthesizing protein 5)
- USP34 (ubiquitin specific peptidase 34)
- WDR64 (WD repeat domain 64)
- WDR86 (WD repeat domain 86)
- ZBTB34 (zinc finger and BTB domain containing 34)
- ZFC3H1 (zinc finger C3H1-type containing)
- ZFYVE16 (zinc finger FYVE-type containing 16)
- ZKSCAN8 (zinc finger with KRAB and SCAN domains 8)
- ZNF124 (zinc finger protein 124)
- ZNF286A (zinc finger protein 286A)
- ZNF430 (zinc finger protein 430)
- ZNF431 (zinc finger protein 431)
- ZNF451 (zinc finger protein 451)
- ZNF460 (zinc finger protein 460)
- ZNF660 (zinc finger protein 660)
- ZNF714 (zinc finger protein 714)
- ZNF717 (zinc finger protein 717)
- ZNF81 (zinc finger protein 81)

Gene set: HMGA2-AS1
